# rRNA (uridine-N3-)-methyltransferase activity

Organism: Danio rerio
Source: Gene Ontology annotations
Aspect: molecular function
Evidence codes: IBA biological aspect of ancestor; IEA electronic annotation

Catalysis of the reaction: S-adenosyl-L-methionine + rRNA = S-adenosyl-L-homocysteine + rRNA containing N3-methyluridine.

Genes annotated directly (1):
- fdxacb1 (ferredoxin-fold anticodon binding domain containing 1): enables, IEA; IBA

Identifier: GO:0070042
Parent terms: is a N-methyltransferase activity; is a rRNA (uridine) methyltransferase activity
